# BRCA1-BARD1 complex (GO:0031436)

Organism: Mus musculus
Source: miEAA, GO Annotations indirect mature

microRNAs (1):
mmu-miR-34a-5p
